Organism: Dictyostelium discoideum
Source: Gene Ontology annotations
Aspect: molecular function
Evidence codes: IBA biological aspect of ancestor; ISS sequence or structural similarity

Genes annotated directly (1):
- u2af2 (RNA recognition motif-containing protein RRM): enables, ISS; IBA

GO term: poly-pyrimidine tract binding
Binding to a stretch of pyrimidines (cytosine or uracil) in an RNA molecule.
Identifier: GO:0008187
Parent terms: is a single-stranded RNA binding
